Asxl1 (ASXL transcriptional regulator 1)
Mus musculus, ChIP-Atlas target genes

Method: ChIP-seq peaks within 1 kb of the transcription start site, averaged over public experiments; at most 1,000 genes are listed

Genes ranked by mean peak score (1000):
Epc1, Drc8, Nfyc, Ino80, Sspn, Zfp869, Hnrnpm, Zranb2, Taf9, Rad17, Ak6, Pcif1, Kmt5b, Zc3h6, Gabpb1, Ap1g1, Hexim2, Cnbp, Ythdf3, Vcp, Klhl24, Chtop, Rbm39, Sdhaf2, Cpsf7,
Tia1, Pcbp1, Ddx17, Wbp11, BC049715, Cwc22, Pskh1, Ywhae, Zfp335, Ppp2r2a, Sf3b1, Hipk3, Ube2l3, Stam, Ep300, Ubxn4, Slc35b1, Tax1bp1, AW549877, Pcm1, Gosr1, Rab11b, Rpl21, Srsf5, Rps29,
Atrx, Hjurp, A730008H23Rik, Smim10l1, Atp6v1g1, Zfx, Myl4, Cdc27, Gigyf2, Vdac2, Srd5a1, Nsun2, Tcf25, Iws1, Snrpb, Sfswap, Eprs1, Tra2a, Trim39, Map3k2, Raf1, Gbe1, Ppp4r3b, Atxn7l3b, Pdcd6ip,
Tank, Hnrnpd, Supv3l1, Psmg2, Cep76, Polr2m, Zfp866, Dhx15, Dis3l, Dars1, Pnisr, Zfp1, E4f1, Tyw5, Maip1, Paip2, Atf4, Dtnbp1, Clk1, Pole4, Rptor, Napa, Btg3, Anapc10, Abce1,
Nr4a2, Hmgb2, Suco, Ube2i, Csnk1a1, Xpot, Ino80d, Srxn1, Clk4, BC049762, Cul1, H2bc18, Fbxw4, Tbck, Aimp1, Pdap1, Bud31, Uqcrq, Ypel5, Ufc1, Ppp2ca, Hapstr1, Vps4b, Csnk1d, Ccdc107,
Hbp1, Ywhaz, Faf2, Eftud2, Dnaaf19, Morf4l1, Chmp3, Ociad1, Mthfd2, Eif2s2, Dusp11, Spg11, Gpd2, Sfpq, Ubn2, Zmynd11, Slc3a2, Zbtb21, Birc3, Zmym5, Pnrc1, Anapc1, Dyrk1a, Rdh14, Zfp507,
Lmbr1l, Rpl9, Ist1, Rad18, Ranbp2, Sem1, Zfp638, Gtf3c6, Larp4, Actr3, Rmi1, Ppm1a, Hnrnpk, Nfkb2, Ubb, Mtdh, Rpl13, Ndel1, Matr3, Maff, Mdm2, Sp1, Hnrnpul1, Smarce1, Ube2d3,
Stat3, Hnrnpa2b1, Cbx3, Tmed10, Tlk2, Crk, Rad21, Zfp644, Ipo13, Zc3h4, Immt, Nup153, Bcl7b, Dync2i2, Zfp119b, Hspa9, Hnrnpa0, Gnas, Srsf1, Dap3, Zfp959, Txnl4a, Naa12, Otud7b, Znhit1,
Plod3, Nufip2, Cul5, Ccnt2, Fau, H4c11, Atxn2l, Kat7, Arf1, Serinc1, Fam162a, Mix23, Hsd17b12, Brd4, Saraf, Mif, Rcbtb2, Luc7l, Bcl10, Napepld, Lias, Kmt2c, Ppp2r5c, Psmd12, Zfp119a,
Zbed3, Fubp1, Dnajb4, Ccdc91, Tra2b, Rbbp6, Krcc1, Serinc3, Ptma, Scyl3, Ubox5, Fastkd5, Ppp1r12a, Herpud1, Eif3e, Elk4, Gtf2ird2, Hnrnpf, Gspt1, Bag3, Cse1l, Slc7a1, Rrp1, Trmo, Zrsr2,
Usp47, Cflar, Psmd14, Ube2g1, Nhlrc2, Dclre1a, Rbm33, Mmadhc, 9530068E07Rik, Stam2, Foxn2, Txndc15, Trp53inp2, H4c3, Asmt, Cox20, Pdia3, Catsper2, Slc25a36, Lmbrd1, Rnf34, Nfe2l2, Zfp963, Gtf3c4, Ddx31,
Cdk12, H3c15, H3c14, H2ac19, H2ac18, Zfp143, Wdr33, Polr1f, Top1, Rprd2, Ehd1, Anapc5, Zfp868, Cyb5r1, Sgpl1, Prrc2c, Atxn1l, Smndc1, Srsf6, Fip1l1, Ghitm, Sh3glb1, Phf14, Coxfa4, Oaz1,
Mtpn, Ssu72, Btf3, Kif13a, Atp9b, Prpf8, Ppp4r3a, Slc25a3, Dnajb12, Vps37a, Tmem123, Cnot7, Golph3, Pbld2, Hnrnph3, Srsf7, Psmd1, Srcap, Stk17b, Cmtr1, Fbxo3, 4931422A03Rik, Pcbp2, Nudcd3, Zfp68,
Ddx39b, Pcna, Lyrm4, Fars2, Appbp2, Ufm1, Cks2, Ddx6, Rnf4, Tomm20, Ppig, Med13, Tmed5, Ccdc18, Cmip, Eif4a1, Ywhag, Ndufb1, Cpsf2, Dazap2, Ebag9, Usp48, Suds3, Chic2, Dhps,
Nrdc, Srek1, Nup205, Nup85, Zmym2, Tpd52l2, Zfp655, Sec62, Usp24, Insig1, Arl2bp, Fus, Dido1, Tent2, Rc3h1, Kmt2d, Birc2, Adss, Sil1, H3c6, Trappc2b, Sf3b3, Cog4, Zfp367, Rpl34-ps1,
Rpl34, Ptp4a1, Prpf38b, Asxl2, Zcchc7, Ints12, Gstcd, Snrnp70, Rpl11, Letm2, Tmx4, Luc7l2, Cycs, Blcap, Azin1, Larp4b, Laptm4a, Pabpc1, Zfr, Gmfb, Rbm14, Gm21992, Ggnbp2, Zbtb25, Zbtb1,
Flcn, Zzef1, Cyb5d2, Slc35f5, Mapkapk2, Fndc3b, Ube4b, Vamp2, Klf11, Cfap300, Bltp3b, Rbm12, Cpne1, Cnot1, Spag4, Galc, Gabpb2, Cacul1, Bcl2l13, Tm9sf4, Gabarapl1, Dzip3, Cip2a, Hnrnpc, Ate1,
Klf7, Kdm2a, Eif3c, Tm2d2, Casd1, Adam9, Atxn10, Snx4, Fam120a, Ptpmt1, Zfp62, Yeats4, Ctcf, Zfp661, Mrps5, Eif4h, Amn1, Sart3, Iscu, Ppp1cb, Bzw1, Vamp3, Ptpn2, Braf, Uqcrfs1,
Acin1, 1700123O20Rik, Oard1, Nfya, Nup42, Sfr1, Senp6, Cand1, H2bc4, H2ac6, Cyb5b, Xpnpep3, St13, Phc3, Rps23, Slc20a1, Cox8a, Trappc6b, Ppdpf, Etv6, H2bc6, Slc38a2, Nup214, Kmt2e, Laptm4b,
Zbtb11, Tex14, H3c13, Rab1a, Mat2a, Trip11, Tpm4, Tasor, Spata1, Selenof, Rbks, Hs2st1, Gng5, Gna13, Babam2, Aebp2, Tmbim1, Nsd3, Cops3, Relb, Lemd3, Rab6a, Tpm3, H13, Caprin1,
Slmap, Tm9sf1, Mia2, Dnajb1, H2bc21, H2ac21, H2ac20, Kdg4, Ints6, Calm1, Eif4ebp1, Lman2, Hemk2, Ivns1abp, Nrbp1, Zfp433, Gm32687, Naa15, Psmb5, Slc35e2, Kif5b, Rbm18, Mrrf, Zfp518a, Acbd5,
Nek9, Hspa4l, Cltc, Ano10, Usp37, Cnot9, Tpp2, Nipbl, Eif1, Sub1, Ap3m1, Adk, Uqcrh, Lrrc41, Pcgf5, Eapp, Ncaph2, Lmf2, Selenot, Psmb4, Rnf44, Clk3, Tmem175, Gak, Snx3,
Rnf170, Hook3, Slc72a1, Atp6v1c1, Bag6, Nsfl1c, BC005537, Ppia, Dennd6a, Lclat1, Khdc4, Rpl10a, Zc3h10, Itgb1, Ago2, Puf60, Zzz3, Rnf138, Litaf, Rheb, Smc2, Parp2, Gars1, Nfkb1, C87436,
Csnk2a1, Pcnp, Ccnl2, Skp1, Tor1aip2, Tor1aip1, Rab12, Klhl9, Rab32, Ccnl1, Eif4b, Usp22, Smo, Ubr2, Zfp407, Hsp90aa1, Slain2, Atp6v0e, Ets2, Zbtb26, Rabgap1, Zfp438, Hspe1, Hspd1, Bpnt2,
Snx2, Ppp6c, Hspa4, Alkbh3, Ube2d2a, Sidt2, Zfp871, Tspyl1, Baz1b, Spink10, Fbxo38, Rangap1, Gnpat, Fsaf1, Papola, Apc, Lrrc59, H4c8, Arfgef2, Gfpt1, Cct4, Xrn2, Rhbdd3, Mrfap1, Ewsr1,
Rgl1, Pafah1b1, Dnajb2, Chmp4b, Arpc5, Zcchc9, Ipo7, Terf1, Zc3h11a, Zbed6, Cetn3, Lactb2, Brd2, Rpl41, Smu1, Rhbdd1, Eaf2, Dgcr2, Wsb1, Tpt1, Nfx1, Atp1a1, Rbl1, Daxx, Hnrnph1,
Vars1, Kcmf1, D17H6S56E-5, Nfat5, Wtap, Plpbp, Med15, Dync1li2, Zfp617, Tcp1, Mrpl18, Gosr2, Arf4, Spag9, Notch2, Rcor1, Rbm5, Cfl2, Rprd1a, Chkb, Prkacb, Slc10a7, Rbmxl1, Vti1b, Ddx50,
Kdsr, Gskip, Baz2b, Atg2b, Psmd7, Dusp10, Atp5f1b, 1700056E22Rik, Ttc32, Serpinb6a, Ripk1, Rfx3, Oga, Mapkapk5, Lrrc57, Haus2, Cast, Ube2n, Rnf14, Unc50, Slf2, Coa5, Map3k20, Ubn1, Stxbp3,
Med7, Glyr1, Stxbp1, Prpf40a, Arl6ip6, Htt, Xpo1, Rsbn1, Hectd1, Tm2d1, Stk35, Odf2, Lonp1, Catsperd, Fbxl5, Tnpo3, Ier2, Septin2, Hdlbp, Eif3a, Dnajb9, Tcerg1, Xpnpep1, Hat1, Trir,
Tmem250, Sec16a, Slc25a46, Nr1d2, Dcaf5, Atp6v0c, Ccnt1, Uap1, Rtn4, Gabpa, Atp5pf, Slc7a5, Ube3a, H3f3b, Coq10b, Armh3, Fam204a, Dcaf11, Ifnar2, Ppp1r15b, Lrr1, Mageb3, Ctdspl2, Skil, Pip5k1a,
Smchd1, Rlf, Lrrc58, Mynn, Qki, Ccng2, Akr1a1, Wars2, Pebp1, Prcc, Pi4kb, Ankrd11, Rsf1, Aamdc, Pcmt1, Usp8, Zbtb10, Zkscan1, Rap2a, Oser1, Macroh2a1, Emd, Atp6v1f, Hipk1, Wdr36,
Xpo5, Tmem59, Tceanc2, Smarcb1, Polh, Ogfr, Gm5617, Sik1, Rchy1, Ptdss1, Mterf3, Kif20a, Copb1, Brd8, Arl8a, Mff, Rnls, Avl9, Rpl8, H4c6, Rpl23, E2f3, Mocs3, Dpm1, Abl2,
Rhob, Arcn1, Tmem131, Nfu1, Rbbp4, Mib1, Rab22a, Ints7, Dtl, Golga7, Txnl1, Leng8, Vps13b, Dpp8, Atl3, Marchf7, H4c12, Zfyve16, Sertad2, Rad23b, Mafk, Safb2, Safb, Rufy1, Hadhb,
Hadha, N4bp2l2, Bfar, Sars1, Fbxl3, Ltv1, Gorasp2, Prpf4b, Gpatch2l, H2bc12, H2ac12, Hmgxb3, Capza1, Srsf11, Mllt10, Micall1, Lrrc40, Mrpl49, Csde1, Cspp1, Cops5, Txnl4b, Pdss2, Nfatc2, Dhx38,
Arnt, Itprip, Zfp622, Rab30, Snw1, Use1, Smarcad1, Angel2, Camk2n2, Nucks1, Rexo1, P2rx4, Bola1, Pgap2, Nup98, Msi2, Zbtb43, Oxct1, Pi4k2b, Etf1, Cep83, Wdr45b, Actl6a, Zfp532, Uchl5,
Ro60, Rfx5, Rbm12b1, Slc39a6, Elp2, Tcf12, H2bc13, H2ac13, Ccdc186, Son, Rab5b, Gart, Xpo6, Twf1, Rps6, Rnf13, Gsk3b, Bnip2, H1f2, Nars1, Sgms2, Serbp1, Tusc1, Atl2, Fam98b,
Tmco4, Birc6, Tfam, Srsf2, Snx13, Nploc4, Mfsd11, Hspa5, Snx17, Otub1, Eif2b4, Vps29, Rad9b, Zc3h7a, Usp14, Ube2b, Smim14, Rab5a, Rabl6, H2bc22, H2ac22, Chrac1, Tbrg4, Rhobtb1, H3c7,
A930033H14Rik, Rpl22l1, Zgrf1, Psph, Larp7, Cct6a, Vamp4, Nup62, Itm2b, Il4i1b, Atf5, Wdr26, Tubb4b, Drg1, Mthfsd, Efr3a, Atf1, Zfp207, Iars2, Ptbp2, Setd7, Rabgef1, Max, Ppp2r2d, Mapk1ip1,
Exosc3, Ndufa10, Kdelr2, H1f4, Ostf1, Nmrk1, H2bc24, H2bc23, H2ac24, H2ac23, Dnttip2, Cmtm3, Usp3, Ube2k, Osbpl9, Nrbf2, H2ac25, Dync1li1, Clip1, Bcl2l1, Cdkn1a, Ythdf2, Zfand3, Marveld1, Arfgap2,
Eif4g2, Mkln1, Isca1, Dusp16, Zfp729a, Vps16, Rnf6, Pced1a, Crem, Ptpn23, Dnajc13, Sav1, Il6ra, Celf1, Cacybp, Zdhhc20, Strn3, Ap4s1, Senp1, Pfkm, Tmbim6, Hexa, Mrpl41, Cdk17, Atp5mg
